# QGP-1

Organism: Homo sapiens
Source: Harmonizome dataset Klijn et al., Nat. Biotechnol., 2015 Cell Line Gene Expression Profiles
Set type: cell line
Association: gene-cell line associations by differential expression of gene across cell lines
Measurement: gene expression by RNA-seq

Human pancreatic neuroendocrine tumor cell line. (BRENDA Tissue and Enzyme Source Ontology, BTO_0005500)

High expression (952):
TMEM53, RASD1, ELP4, LEMD3, GRIP1, CAND1, RAB21, MSRA, CHRNB2, TBC1D15, DYRK2, CADPS2, TRIM68, PTGER4, ZNF618, RUNDC3A, TBC1D8, NUP107, CCNJL, EFR3B, GNS, RANBP2, CNOT2, RAP1B, SIRT2,
SEZ6L2, ONECUT2, GPD2, SCG2, HELB, RAB3IP, ACTL10, PTPRM, IMMP1L, KDM6B, TMEM198, CCDC24, ID2, SLC38A10, TSPYL2, VPS37A, TMBIM4, ZNF710, GOLM1, C20orf144, CCT2, ASTN2, FZD1, YEATS4, FXR2,
FBXW7, FAABTP, PLPP2, RHBDD2, SLCO3A1, PCDHB13, EMC10, SEC11C, CPE, CPLX1, PAM, PLEKHG5, SLC68A1, TP53BP1, MFSD6, RAB17, TMEM102, CHN2, MPP3, ZFHX3, MANEAL, SEC23B, FBXL15, RELL2, SCG5,
PCDHB14, HSD11B2, VGF, UNC13A, RNASEK, ENO3, STXBP5-AS1, DMAP1, DOP1B, ZSWIM5, WRAP73, TNFRSF25, FAM204A, MED9, TLE5, AGFG2, SLC35E3, SMPD3, RNASEK-C17orf49, MIA3, CHTF8, CHPF, CPT2, ATP2A3, LLPH,
POLR2A, BAZ2B, LFNG, CRTC1, FAAH, KLHL26, YWHAG, CNPY4, GLS2, VWA5A, CPSF6, ELAPOR2, CNKSR3, DLG2, AGAP2-AS1, GABARAP, SSR4, ZFC3H1, GNAI1, LARGE2, SAXO6, GORASP2, TCEAL8, ICA1, OS9,
KIDINS220, HID1, CBX6, HNRNPL, PHF2, NR4A2, SLC7A8, HNRNPA0, ARB2A, GNB1, DPH6-DT, PSD, KCTD13, CGNL1, CAPN10, SCAMP1, MINDY3, LRRC49, CCSER2, MIR2277, ATP2C2, LNX1, SOX4, PCBP1, PLCB1,
GRIK1, GGT7, ARL15, PIGS, CFAP61, RGS12, PAFAH1B3, FCHSD1, MFSD2A, STK40, NSF, AGO1, OSBPL10, INPP1, ETNK1, BAIAP3, ALG1L1P, SAP130, LGALS3BP, RGL3, FRS2, GARIN5A, PCLO, COMTD1, NBEA,
SELENOW, EPHA10, ATG4D, HOXB3, MAGI2, CTC1, WBP2, MRTFB, GAA, KDM4A, MAPRE2, MYO1D, SPHK2, BCAS3, OLFM2, PYGO2, RAPGEF5, MATCAP1, PBX1, LOC644762, APBA1, MON1B, CLSTN3, TUBB2A, FAM222B,
GSE1, F12, VPS54, IKZF4, DNAJC6, NLN, KCNMB4, EPOR, TENT5A, DLGAP3, ELAPOR1, TBC1D30, PRR19, ATP6AP1, GDF15, SLC35A4, NOMO1, FADS2, RASSF3, ZNF786, SSR2, TMEM59, CAMK1D, SLC35B2, CACFD1,
RALGAPA2, DNAJC10, RIMKLA, RPS6KA3, MAML3, ARFGEF3, SLC67A2, TNFSF13, MARCHF9, ANK2, CARMIL2, HSD17B7, MYCL, VPS41, FAM13A-AS1, LRRC75A, SLC36A4, ROBO1, ZNF322, SENP3-EIF4A1, MLYCD, DDX19B, RAB11B, OCRL, WWP2,
MAGI1, FTO, G6PC3, C12orf57, DLL3, MLLT11, GALNT18, PARD6A, RAB3B, DISP2, SPRED2, PFKM, ATP6V0B, STXBP5, NECAP1, AKR1A1, UBE2Q1, OGDH, NICOL1, FAM13A, RTBDN, WFIKKN1, EIF4A1, COQ8B, TRIT1,
ARMCX3, MDM2, BTBD9, SUOX, CUEDC1, DLL4, ACBD7, HOXB9, HMGB3, KHDRBS3, DHX57, ARMCX3-AS1, RTKN, MUTYH, BEND3, ZNF300, TNFSF12-TNFSF13, DYRK1B, ATXN7L1, CD99L2, IL17RD, TRA2A, CYB5D2, MAPK8IP2, TNRC6C,
TECPR1, LPIN1, FLJ22184, C17orf100, ALPK3, P4HTM, MYO15A, CASD1, ABR, ATP6V0D1, SPRY1, PDE4B, SPRED3, CPT1C, SV2A, RPH3AL, TMC5, SLC25A44, RTN2, TMEM151A, PELP1, SBK1, WDR7, PTPDC1, PCDHB9,
PAIP2B, SERGEF, PRKACB, RAPGEF4, UGGT1, SPATA2L, PIP4K2C, HPSE, SYP, TYW1B, TRAF4, ZNF503, PGAP6, B4GALT3, C2orf15, NOMO2, DNALI1, UNC45A, AGO4, MICAL2, ARHGEF19, TUBB2B, ZBTB7B, FABP6, TMEM151B,
AVL9, ERN1, CBFA2T2, URAHP, MYO18A, CYTH2, ZNF396, MAGED1, PBX3, RUSC1, ARHGEF16, KRABD2, GDI1, FAM174A, MINDY1, MBNL3, RNF44, GPR162, SRBD1, HNRNPH2, GPRIN1, LOC100653061, JPH3, SPTBN4, LSS,
SPTB, TGFB3, CELF3, ZSWIM4, TMEM94, SLC25A11, SIGIRR, LAMTOR2, SYNRG, ACVR2A, RAB25, NSUN4, FCSK, SLC35E2A, MORF4L2, KLF3, GPC2, MNT, GRID2IP, SRCIN1, CASZ1, PSMB2, GNG4, BCAN, USP20,
PDIA4, PPIP5K1, SHPK, SRSF8, ENTPD3, PLXNA2, HCN3, DIS3L2, NRG4, MT-CO1, C1orf159, FOXJ3, CIAO2B, LRP5, SLC25A13, COPZ1, CIART, SND1, ACTR1A, PLEKHB1, EFNB3, DYNC1I2, KLC2, SETMAR, PRPF8,
RHOU, TRIM46, RAI1, SLC38A1, CACNB2, SPPL2B, STXBP5L, FAR2, GON4L, KCNH2, TM7SF2, CORO7-PAM16, LOC100506606, SDF4, TMUB1, DPYSL3, SELENOS, PCYOX1L, UCKL1, DNAJC12, CACNA1A, MIDN, ZSCAN31, C20orf96, CHRD,
KLF3-AS1, CBX4, NEB, SMARCC2, ERV3-1, ATXN7L3, GUSB, ASB8, BRSK1, POGK, TRAPPC1, NECAB3, UBXN4, RMC1, UNC79, GOLGA7B, LIF, MLLT6, PBXIP1, ZNF746, GRIPAP1, PLXND1, SYT2, SIL1, TOMM40L,
PDE4C, MYEF2, RPRD2, LMAN2, LOC145837, ZFYVE27, CST3, CORO7, PITPNC1, SLC27A3, DYNLL2, HLA-H, BCORL1, DCAF7, NAV2, HIP1, SLC26A6, ZKSCAN3, SRPRA, MED16, SLC25A35, PSKH1, HOOK2, COPE, GAREM1,
ZNF687, PTMS, MVD, MT-TC, ABHD17B, MACROH2A2, PPP3CA, HMGA1P8, MEX3A, SCNN1A, ETV1, MADD, YWHAQ, ZNF3, SLC8A2, VANGL2, MOSPD3, PLD3, ARMCX5, ITPR3, LOC100508782, AGAP2, CFAP20, MT-TY, TMEM121B,
CRACD, CBX2, RAB3A, DDC, SLC35E2B, MAPK8IP1, LRCH4, MAST1, ACSL1, TP53I11, ARMCX5-GPRASP2, ZBTB39, LYSMD4, R3HDM4, SP4, USP22, MLX, MON2, CHD6, DNM1, ETAA1, ATP6V0A1, LRRC8B, RPS15, RGS16,
MAP2, FAM174B, SYN1, RAP1GAP2, BAG6, TSHZ1, KIF26B, PPFIA3, CELSR3, SHROOM3, DAPK1, LMTK2, BRSK2, EIF2AK1, ROGDI, PHETA2, TMEM88, FKBP8, SEL1L3, ID2-AS1, TOE1, APH1B, AMIGO2, RPL36A-HNRNPH2, MARVELD2,
FRY, SUCO, ZNF641, ZNF608, CLDN7, NFYC, RABEP2, CCDC181, LRP8, THEM6, SPRY4, ADSS1, HOOK1, KDM4A-AS1, PKP4, TAF6, SLC43A2, AIMP2, B4GALNT4, PHLDB3, ATG9A, TKFC, PELI2, PRDX2, STARD4,
PIGM, CDK2AP2, PANK4, TMEM135, HYOU1, MANSC1, ADGRL1, SRP19, ANKRD52, KIF3B, DRC4, LIG3, SAMD13, GNB2, PHLDA2, REPIN1, ATPAF1, PIMREG, JAG1, IGSF8, AKAP9, TUBA1A, LRRC47, VMA22, YWHAE,
SLC35B1, ZNF142, CARMIL3, CALM1, SERPINI1, GPATCH8, TMEM145, ARID2, CCDC148, KGD4, GGN, KBTBD3, NIPSNAP1, TMEM25, MBD5, ZXDA, NUP210, SENP1, CYP51A1-AS1, CPSF3, KLHL2, LMNB1, RERE, CSTPP1, TUBB3,
CANX, WHRN, YIPF3, PPIB, FLAD1, PDP2, MPND, TIMELESS, ABCB6, RANGRF, ARF5, NAPB, LAMA2, KLHL27, ZDHHC12, PDZD4, NPDC1, ELAC2, BEX3, AMMECR1, REM2, NAIP, AK9, MVB12B, ZNRF1,
CLASP1, ADCY5, H19, CSTF2T, GFPT1, PTBP2, SEPTIN3, BCL9, C2orf81, SLC4A11, FAM169A, TRAPPC9, SLC18B1, DTD1, RNF41, DRC1, BTF3L4, ATF7, GBA1, ZNF513, CCNDBP1, BICDL1, MAPK6, ANKHD1, FAAP20,
MEF2D, GNAO1, GDAP1, SPIRE2, ANGPT2, RTL8B, NUCB1, CCR10, RANBP3, SLC38A2, ERGIC1, ANKRD13B, LOC100128164, OBSL1, CDC42SE1, MAPRE3, ACACA, DHX8, NOL3, ZNF398, PRRC1, ZC3H4, TTC39A, SKOR1, RBM8A,
EXTL3, CDK11B, PHF14, SCAMP5, SFPQ, IDH2, DNASE1, KCNIP4, LCOR, DVL2, ATG4A, SREBF1, SEC24C, ANO9, SLIT1, MCOLN1, MICU1, CBLB, ZC3HAV1L, NYAP1, GPRASP3, ACE, DUSP19, EIF3C, CBFB,
VPS37C, SLC12A9, ZBTB12, CCDC149, ARHGAP4, ZNF853, RMND5B, MSANTD4, BSN, TRIM27, APC, DTX3, ETS2, MTCL3, KIAA1549, PDSS2, AP4B1, THAP2, NEURL4, WDR6, MT1F, CHRM4, ALDOC, TMPRSS6, INTS11,
FOCAD, MPV17L2, CACNB4, DHFR2, CDK4, VPS33B, SP140L, CTTNBP2NL, DHRS7B, HSBP1, KRTCAP2, MIR4750, LOC100288798, MARF1, ADAR, SLC37A3, PRDX4, SMARCA4, TMOD2, ZNF653, HAGH, NRN1L, NAXE, ANKHD1-EIF4EBP3, SSH2,
MIR4745, SNX22, PODXL2, MRPL30, KRAS, MIEN1, MDK, MSTO1, MIR4793, IST1, SLC46A1, LINC00324, NCDN, SEC61B, ARMCX6, MGAT4A, ARL6, TMEM74B, CDH26, P2RX5, ACP2, YRDC, XRCC5, GBA1LP, ZNF467,
NR1I3, PGPEP1, TP73, MOGS, CNNM3, CSNK1D, OSBP2, MEAF6, MSH3, MT-ND4L, FDPS, DEDD, FBXL17, VAMP2, FAM117B, TLE2, PTP4A3, PIAS4, MAP3K10, PIK3R2, FBXO41, GBA2, AGAP1, CHMP1B, SOX12,
FAM110A, INSIG1, PDIA6, RCE1, IRF2BPL, AP1G1, GSTA4, ZNF233, VPS13A, PELO, MPL, COBLL1, LOC100510710, WBP1, GPRASP2, TIGD3, DIRAS1, ZBTB20, ZXDB, SOS1, TNK1, CALM3, EIF4E3, MRPL20, PCDHB10,
SLC37A1, NES, NT5C1B, PDIA3, PARP8, CCDC14, MAN1A2, SPINT1, CCDC112, LIMS1, TLL2, ARAP1, LIMCH1, EMID1, RND2, CEP72, MAPK7, LRBA, SLC38A7, TMX4, SSU72, ZNF254, VPS13A-AS1, CAMK2N2, TMEM59L,
CAMTA2, DUSP8, TFCP2L1, CILK1, GEMIN4, KIF3A, FAM86JP, TCF12, GRAMD1C, SEMA4C, CD302, SVBP, SMYD3, LDLRAD1, UBAP2L, PITPNM1, EPHA4, GCA, NNT-AS1, P4HB, CP, FLOT2, ARMH1, AACS, PRRC2B,
DOCK7, MED17, TMEM106C, NINL, DIP2B, CKB, ACTR1B, TCEAL9, BRPF3, PDE4DIP, LOC100128288, GIPR, EXO5, DBN1, FUT2, FRYL, PICK1, CELF6, KDM3B, TIMM22, EXOC4, LTK, NNT, NCBP3, ARHGAP32,
SELENOP, NUMA1

Low expression (633):
C8orf44, TCHP, KRR1, STAB2, PPP1R8, SULT1A3, RIDA, TCEA1, PTPN11, GLIPR1, ZNF747, SMAD6, CDKL1, BRAP, SEC23A, CATSPERE, RLIG1, NUP43, FCF1, ITPRIP, RABEPK, MRPL44, PARP6, POC1B, TRIAP1,
PARP14, RPL6, TCF7L1, MAPKAPK5, DPM1, PSMA6, RAD9B, WDFY1, CCDC59, LDLRAP1, TIMM10, RB1CC1, NAA25, TGIF2-RAB5IF, TNXB, ATXN2, RNF114, SAXO2, CEP43, ANKRD13A, TEX28, NFYB, MED19, UPB1, POC1B-GALNT4,
CEP290, DNAJC8, TAF12, OTUD4, LTB, RNU2-1, CUL4A, TOMM5, OSBPL11, NUP37, PCID2, TIMM44, ORC3, OVOL3, IFT57, NAP1L1, MAPK14, RNU2-2, LYPLA1, MAN1B1-DT, GIT2, C12orf76, MTMR10, MRPS22, KPNA4,
FAM76A, TCFL5, CLTA, WASHC3, PPARD, TMBIM1, LOC283693, DCAF10, SLA2, MRPL15, IER5, WASF2, SLX1A-SULT1A3, TMX1, NPHP3-ACAD11, EXOSC3, ABCB10, KDM6A, ANKRD42, RPL7, LRRC37A2, CUL3, ZNF217, BTBD18, DNAJB7,
SNX31, MAP3K7, TMX2, BTBD6, TRAF3, GINM1, CEP83-DT, RPS10, PPTC7, OSER1, RAB5IF, ANKRD27, ZFP91, SELENOH, STYX, CPNE5, MRPL45P2, RDH10, EIF2D, METAP2, TSEN15, RASA3, MAPKAPK5-AS1, EIF2S1, GALNT4,
C1orf162, ATP5MC1, KTN1-AS1, GTF2H3, UBE3B, RMDN3, SLC9D1, LOC100508329, TRIM14, FLJ44635, TMEM41A, PWP1, RBL1, ELOC, RILPL2, MUC6, SNORA72, LZIC, ACSF2, CHSY1, NR2C1, SFT2D1, LOC100287290, MAP4K5, CNIH4,
CLP1, CTSW, PRR5L, RPL13AP20, CHURC1, UBE2V2, ZCWPW1, PSMC6, MYH3, ZNF383, RIC1, MYLK-AS1, PPP1R12A, RCC1, RPEL1, HSF2BP, SNHG3, MGARP, PPP1CC, LOC391322, GAS6-AS1, CASP7, DGCR6L, WASHC4, CORO1C,
TUBGCP3, ZNF844, DCUN1D2, ZBTB2, BATF2, SNAPC1, CDC16, GRHPR, LIMS2, FLJ42351, SUMO1, LOC100652897, ILF3-DT, ATP5IF1, MDS2, RPRD1B, PHC3, ACACB, TEAD2, KRT10-AS1, LMLN, NAALADL1, RPS20, ZNF695, IFI6,
CHAMP1, EGLN1, CDK1, FZD7, UHRF2, IKBKE-AS1, MRPL47, SLIRP-OT1, CNBP, SLC25A37, MED6, MTRR, AHNAK, SNX16, RITA1, MBNL1, YWHAZ, CCDC117, C8orf58, NPHP3, TMEM67, NECTIN3, SRRD, JDP2, CASP10,
PROX2, PCMT1, PSMG4, BCL2L12, RRAS, TGIF2, USP45, WDR82, OAF, CAMK2A, TTC9C, DNTTIP1, MTO1, CFAP58, TFAM, CRTAP, SOAT2, BLTP3B, SPON2, FBXL3, TCTA, TMCC1-DT, BPNT2, TRNAU1AP, PIH1D2,
TUSC2, N4BP2L2-IT2, CHAD, TMA16, BDNF, IQCK, OSBPL8, URI1, CENPQ, CLN5, AJUBA, ABCG2, NSMAF, RPS17, ZCCHC9, MELK, GPALPP1, ISCU, CSE1L, MAPT, AXDND1, LSMEM2, ISCA2, POLR1E, IQCB1,
SPHK1, SGPP1, CEP19, ARHGAP11B, CASP8, NOTCH2, MOB1A, KDSR, BBS10, TFDP1, SNRPE, APOBEC3D, NCK1, STIMATE, ANAPC7, USP4, SMIM11, NACA4P, DMAC1, NEDD1, STK3, TRIM52-AS1, EIF2S2, ACOT9, SYT12,
ATP5MK, PSMB7, ZC3H14, NEK10, C8orf76, RPL36A, KCP, DEPDC4, GPX8, KANSL1-AS1, TGS1, COMMD6, GFM1, NBPF14, PXN-AS1, SNRPB2, EVL, ALDH3B1, IFNGR1, ADCY4, LOC100289361, DRP2, ZNF559-ZNF177, ZDHHC18, CMC4,
TRIM72, VIRMA, LSM6, DDX60, IKBKE, AK3, SETD3, LOC643387, EEF1D, ZNFX1, SLC25A3, DESI1, GTF2H5, SAMD4A, LRRC58, LOC100129104, MCM4, DSN1, RPL22L1, RPLP0, ZFP91-CNTF, AK2, MAPKAP1, STK4, IRAK2,
EFNA4, PCLAF, SNHG10, PPIL4, NEK4, BFAR, MTBP, TIMMDC1, GPN2, PDE6G, MRPL42, RHOA, GFPT2, SNHG11, GLI1, RFT1, FLVCR2, LOC100129034, PBX4, JPX, NINJ1, IKBIP, PALS1, TFB2M, MYNN,
UQCC5, PSMC1, NT5DC3, PCMTD1, ERI1, CHPT1, STK24, IFT172, CFAP70, FXR1, TNFAIP3, PGM2, USP25, ERLIN2, TMEM139, ERMARD, TGDS, PAG1, GAS6, APOBEC3C, BDNF-AS, HLA-E, EIF1B-AS1, PEX3, SNORD21,
TIAM1, GPATCH3, MFSD8, MIR4742, ATP5MJ, ZCCHC7, PABPC1, SYCP3, MOCS3, FCGRT, PRICKLE1, ISY1-RAB43, LOC143666, RBM19, HCFC2, RPS3A, ZNF148, SAV1, CDKN3, CLMB, NBN, MTCP1, PRH1, TARBP1, GON7,
CCDC174, NOP58, REST, CD37, SAR1A, SLC35D1, SPIDR, LOC100287837, AK8, NXT2, SLC26A4, SPSB1, TIMM21, PSMA3-AS1, CCDC18, HAUS4, PHF5A, SMC4, TNKS2-DT, SIX5, CCNK, SLC66A2, PRDM1, NOTCH1, ENY2,
WBP4, RPA2, MX2, NMNAT1, DGLUCY, NORAD, ARPC3, PIK3CD, MOSMO, TWSG1, SYNE3, NDUFA12, GPATCH1, ELK4, RASSF1, ATG14, LOC646999, OASL, PROCA1, RCN3, HDDC2, NEXN, PRMT5-AS1, NGLY1, OTUD6B,
LOC220729, RPF2, POLE4, ITCH, TAB2, MLEC, FCMR, CEP83, SUCLG2, MRPS28, ZDHHC5, RPL32P3, CARS2, RWDD1, UBXN2A, TCIRG1, ATP1B3, SNORA73B, PRKD3, COL5A2, UBAC2, MIR3655, HSDL2, GJA9, DNAJC15,
TRIM22, EEF1A1, LMAN2L, TEX264, FGFRL1, CD99, MRPL39, CENPE, SPACA9, TRNT1, SNORA44, BRMS1L, RIPK2, TEX30, LSM1, U2SURP, ZNF410, MSH4, ANKRD10-IT1, MRPL52, NUDCD1, PLEKHA4, NBPF10, DNAJC13, DRG1,
NDUFAF7, SLC22A1, TOR1AIP2, HAPLN3, STEAP2, GMPS, CRYZL1, NOSIP, HSCB, RASA2, LILRB3, ASTE1, COL5A3, MIR3917, LRRFIP2, COA6, TCF4, ABHD18, RYK, DRAM1, SUMF1, MTERF3, RASGRF1, ZMYND10, LINC00539,
SYPL1, WDR26, DCPH1, LRR1, PLRG1, CLIC2, NAXD, NUBPL, DENND2C, C3orf49, RMDN1, TTC41P, CLIC4, MORC3, ZNF639, SNORA73A, TMEM65, RANBP6, KRABD3, ADSS2, DMAC2L, TNFRSF10B, HEBP1, BANF1, PTGR1,
ACAD11, NGDN, ADA, STEAP1, SAMD15, DUSP16, RIN1, TMC2, NFIL3, RACGAP1, OSR2, DOK4, RPL21, RNF135, DEGS1, ARL1, NEXN-AS1, CHST3, DNAJC25-GNG10, SNORA71C, NIN, CPOX, ZFP36L2, ANXA2P2, TPP2,
TIMM9, MRPL46, PEAK1, LOC100506302, ZNF177, MMS22L, DDT, ISY1, SLC5A3, PGF, MICA, LOC644961, SLC60A2, RNF7, EGR2, USE1, PUM3, ROPN1L, DENR, PPM1M, TAS2R19, ZHX1-C8orf76, NAA80, QTMAN, KCTD9,
FBXO22-AS1, UBE2V1, QSER1, ALKBH2, OSTM1, FAM216A, GLT8D1, LAMB1
